Disease: Decreased sensory nerve conduction velocity
Species: Homo sapiens
Database: DisGeNET, all sources
UMLS: C1849148
Class: Finding

Score 0.1 to 0.3 (15):
KIF1A TYMP FXN PMP22 POLG SCN9A SLC12A6 SPTLC1 SACS FLVCR1 RRM2B RETREG1 NGLY1 WNK1 MTRFR
